# mRNA cleavage factor complex

Organism: Aspergillus nidulans FGSC A4
Source: Gene Ontology annotations
Aspect: cellular component
Evidence codes: IBA biological aspect of ancestor; IEA electronic annotation

Any macromolecular complex involved in cleavage or polyadenylation of mRNA molecules.

Genes annotated directly (3):
- clp1: part of, IEA
- ANIA_08045 (cleavage and polyadenylation specificity factor subunit 5): part of, IBA; IEA
- ANIA_05124 (putative mRNA cleavage factor complex component Pcf11): part of, IBA; IEA

Further genes annotated to more specific terms (13):
ANIA_00874 ANIA_01456 ANIA_03082 ANIA_04799 ANIA_06074 bimG cft1 fip1 pfs2 rna14 ssuA ysh1 yth1

Identifier: GO:0005849
Parent terms: is a nuclear protein-containing complex
Child terms with annotated genes: mRNA cleavage and polyadenylation specificity factor complex (12); mRNA cleavage stimulating factor complex (1)
